# PcG protein complex (GO:0031519)

Organism: Mus musculus
Source: miEAA, GO Annotations indirect mature

microRNAs (55):
mmu-miR-34a-5p, mmu-miR-3069-5p, mmu-miR-19a-3p, mmu-miR-152-3p, mmu-miR-129-5p, mmu-miR-568, mmu-miR-34c-5p, mmu-miR-9-5p, mmu-miR-148b-3p, mmu-miR-466o-3p, mmu-miR-466i-3p, mmu-miR-181b-5p, mmu-miR-467f, mmu-miR-17-5p, mmu-miR-7b-5p, mmu-let-7b-5p, mmu-miR-329-3p, mmu-miR-19b-3p, mmu-miR-449a-5p, mmu-miR-182-5p, mmu-miR-301b-3p, mmu-miR-181a-5p, mmu-miR-539-5p, mmu-miR-301a-3p, mmu-miR-450b-5p,
mmu-miR-148a-3p, mmu-miR-30e-5p, mmu-miR-449c-5p, mmu-miR-29c-3p, mmu-miR-677-5p, mmu-miR-3074-1-3p, mmu-miR-5134-5p, mmu-miR-3065-5p, mmu-miR-425-5p, mmu-miR-200b-3p, mmu-miR-96-5p, mmu-miR-200c-3p, mmu-miR-691, mmu-miR-669m-3p, mmu-miR-466f-3p, mmu-miR-126a-5p, mmu-miR-449b, mmu-miR-15a-5p, mmu-miR-1960, mmu-miR-721, mmu-miR-466m-3p, mmu-miR-130b-3p, mmu-miR-34b-5p, mmu-miR-362-3p, mmu-miR-3074-5p,
mmu-miR-21a-5p, mmu-miR-706, mmu-miR-125a-5p, mmu-miR-547-3p, mmu-miR-130a-3p
